Tenecteplase
Homo sapiens, Harmonizome dataset DrugBank Drug Targets

Link: http://www.drugbank.ca/drugs/DB00031
Set type: drug
Association: protein-drug associations by manual literature curation
Measurement: association by literature curation

Genes (11):
- LRP1 (LDL receptor related protein 1)
- KRT8 (keratin 8)
- PLG (plasminogen)
- CLEC3B (C-type lectin domain family 3 member B)
- FGA (fibrinogen alpha chain)
- PLAUR (plasminogen activator, urokinase receptor)
- SERPINE1 (serpin family E member 1)
- CALR (calreticulin)
- ANXA2 (annexin A2)
- CANX (calnexin)
- SERPINB2 (serpin family B member 2)
